GO term: myeloid cell development
Species: Mus musculus
Database: Gene Ontology annotations
Description: The process whose specific outcome is the progression of a myeloid cell over time, from its formation to the mature structure.
Identifier: GO:0061515
Parent terms: is a hemopoiesis; part of myeloid cell differentiation
Child terms with annotated genes: microglia development (6); megakaryocyte development (25); osteoclast development (10); erythrocyte development (54)
Aspect: biological process
Evidence codes: IEA electronic annotation; IMP mutant phenotype; NAS non-traceable author statement

Genes annotated directly (5):
- Cebpb (CCAAT/enhancer binding protein beta): involved in, NAS PMID:7684005
- Evi2b (ecotropic viral integration site 2b): involved in, IMP PMID:28186500
- Myb (Myb proto-oncogene, transcription factor): involved in, NAS PMID:7684005
- Pabpc4 (poly(A) binding protein, cytoplasmic 4): acts upstream of or within, IMP PMID:24469397
- Sh2b3 (SH2B adaptor protein 3): involved in, IEA

Complexes and other annotated entities (1):
- c-Myb-C/EBPbeta complex: involved in, NAS PMID:7684005

Further genes annotated to more specific terms (90):
- Abcb10 (ATP-binding cassette, sub-family B member 10)
- Abi1 (abl interactor 1)
- Adgrf4 (adhesion G protein-coupled receptor F4)
- Adgrf5 (adhesion G protein-coupled receptor F5)
- Ank1 (ankyrin 1, erythroid)
- Anxa2 (annexin A2)
- App (amyloid beta precursor protein)
- Arid4a (AT-rich interaction domain 4A)
- Atp6ap1 (ATPase, H+ transporting, lysosomal accessory protein 1)
- Bap1 (Brca1 associated protein 1)
- Bcl6 (B cell leukemia/lymphoma 6)
- Bloodlinc (Bloodlinc, erythroid developmental long intergenic non-protein coding transcript)
- Bpgm (2,3-bisphosphoglycerate mutase)
- Ca2 (carbonic anhydrase 2)
- Cited2 (Cbp/p300-interacting transactivator, with Glu/Asp-rich carboxy-terminal domain, 2)
- Csf1r (colony stimulating factor 1 receptor)
- Diaph3 (diaphanous related formin 3)
- Dmtn (dematin actin binding protein)
- Ep300 (E1A binding protein p300)
- Ercc2 (excision repair cross-complementing rodent repair deficiency, complementation group 2)
- Fam20c (FAM20C, golgi associated secretory pathway kinase)
- Fli1 (Fli1 proto-oncogene, ETS transcription factor)
- Flna (filamin, alpha)
- Foxp1 (forkhead box P1)
- G6pd2 (glucose-6-phosphate dehydrogenase 2)
- G6pdx (glucose-6-phosphate dehydrogenase X-linked)
- Gata1 (GATA binding protein 1)
- Gp1ba (glycoprotein 1b, alpha polypeptide)
- Gp1bb (glycoprotein Ib, beta polypeptide)
- Gp5 (glycoprotein 5 platelet)
- Gp9 (glycoprotein 9 platelet)
- Hba-a1 (hemoglobin alpha, adult chain 1)
- Hba-x (hemoglobin X, alpha-like embryonic chain in Hba complex)
- Hbb-b1 (hemoglobin, beta adult major chain)
- Hbb-b2 (hemoglobin, beta adult minor chain)
- Hbb-bh1 (hemoglobin Z, beta-like embryonic chain)
- Hbb-y (hemoglobin Y, beta-like embryonic chain)
- Hbq1a (hemoglobin, theta 1A)
- Hbq1b (hemoglobin, theta 1B)
- Hdac6 (histone deacetylase 6)
- Heatr3 (HEAT repeat containing 3)
- Hemgn (hemogen)
- Itgam (integrin alpha M)
- Jmjd6 (jumonji domain containing 6)
- Kit (Kit proto-oncogene receptor tyrosine kinase)
- Klf1 (Kruppel-like transcription factor 1 (erythroid))
- Klf2 (Kruppel-like transcription factor 2 (lung))
- L3mbtl3 (L3MBTL3 histone methyl-lysine binding protein)
- Lrrk1 (leucine-rich repeat kinase 1)
- Lyar (Ly1 antibody reactive clone)
- Maea (macrophage erythroblast attacher)
- Med1 (mediator complex subunit 1)
- Meis1 (Meis homeobox 1)
- Mpig6b (megakaryocyte and platelet inhibitory receptor G6b)
- Nbeal2 (neurobeachin-like 2)
- Nckap1l (NCK associated protein 1 like)
- Nemp1 (nuclear envelope integral membrane protein 1)
- Nrros (negative regulator of reactive oxygen species)
- Ntrn4it1 (netrin 4, intronic transcript 1)
- P2rx5 (purinergic receptor P2X, ligand-gated ion channel, 5)
- Pafah1b1 (platelet-activating factor acetylhydrolase, isoform 1b, subunit 1)
- Pip4k2a (phosphatidylinositol-5-phosphate 4-kinase, type II, alpha)
- Pla2g10 (phospholipase A2, group X)
- Plek2 (pleckstrin 2)
- Ptpn11 (protein tyrosine phosphatase, non-receptor type 11)
- Ptpn6 (protein tyrosine phosphatase, non-receptor type 6)
- Rabgap1l (RAB GTPase activating protein 1-like)
- Rac1 (Rac family small GTPase 1)
- Rac2 (Rac family small GTPase 2)
- Rhag (Rh associated glycoprotein)
- Rhd (Rh blood group, D antigen)
- Rps6 (ribosomal protein S6)
- Slc11a2 (solute carrier family 11 (proton-coupled divalent metal ion transporters), member 2)
- Slc25a40 (solute carrier family 25, member 40)
- Slc4a1 (solute carrier family 4 (anion exchanger), member 1)
- Smim1 (small integral membrane protein 1)
- Sox6 (SRY (sex determining region Y)-box 6)
- Src (src proto-oncogene, non-receptor tyrosine kinase)
- Srf (serum response factor)
- Tal1 (T cell acute lymphocytic leukemia 1)
- Thpo (thrombopoietin)
- Tlr2 (toll-like receptor 2)
- Tmod3 (tropomodulin 3)
- Tnfsf11 (tumor necrosis factor (ligand) superfamily, member 11)
- Tspan2 (tetraspanin 2)
- Vps33b (vacuolar protein sorting 33B)
- Wasf2 (WASP family, member 2)
- Zbtb7a (zinc finger and BTB domain containing 7a)
- Zfp385a (zinc finger protein 385A)
- Zfpm1 (zinc finger protein, multitype 1)
